Carotid Artery Plaque
Homo sapiens, DisGeNET, curated associations

UMLS: C0751633
Class: Acquired Abnormality

Associated genes (5):
- APOE (apolipoprotein E): score 0.32; CTD; 1 papers
- CXCL9 (C-X-C motif chemokine ligand 9): score 0.30; CTD; 1 papers
- TNFRSF11B (TNF receptor superfamily member 11b): score 0.30; CTD; 1 papers
- CLEC11A (C-type lectin domain containing 11A): score 0.30; CTD; 1 papers
- SPP1 (secreted phosphoprotein 1): score 0.30; CTD; 1 papers
